ClinVar Gene-Phenotype Associations 2025
Organism: Homo sapiens
Source: Harmonizome
SNP-phenotype associations curated by ClinVar users from various sources

## Monilethrix
OMIM mapping confirmed by DO. [SN]. (Human Disease Ontology, DOID_0050472)
Genes: KRT81, KRT83, KRT86

## NE
Genes: MAPK8IP3

## Apnea
Lack of breathing with no movement of the respiratory muscles and no exchange of air in the lungs. This term refers to a disposition to have recurrent episodes of apnea rather than to a single event. (Human Phenotype Ontology, HP_0002104)
Genes: ATP1A3, PURA

## Denticles
Genes: DSPP

## Aniridia
OMIM mapping confirmed by DO. [SN]. (Human Disease Ontology, DOID_12271)
Genes: ELP4, PAX6, TRIM44

## Contractures
Genes: MYH3

## CATARA
Genes: FAR1

## Mutism
A speech disorder that involves a complete inability to speak. (Human Disease Ontology, DOID_4189)
Genes: SHANK3

## Fibrosis
Genes: NHLRC2

## Astigmatism
Unequal curvature of the refractive surfaces of the eye. Thus a point source of light cannot be brought to a point focus on the retina but is spread over a more or less diffuse area. This results from the radius of curvature in one plane being longer or shorter than the radius at right angles to it. (Dorland, 27th ed). (Experimental Factor Ontology, EFO_0004222)
Genes: GRIN2B

## Neurologic
Genes: ARSA, CLTC, PTRH2, YARS1

## BILIRU
Genes: UGT1A1

## Nephroblastoma
A kidney cancer that affects the kidneys and typically located_in children. (Human Disease Ontology, DOID_2154)
Genes: WT1

## Leanness
Genes: AGRP

## Paragangliomas
Genes: SDHD

## NAF
Genes: PNPLA3

## Keratoderma
Genes: SMARCAD1

## Tics
Genes: SPAST

## Hypertriglyceridemia
A condition of elevated levels of TRIGLYCERIDES in the blood. (Experimental Factor Ontology, EFO_0004211)
Genes: APOA5, CELA2A, CREB3L3, LIPI, MAPRE2

## FIBRINO
Genes: FGB

## Alkaptonuria
An amino acid metabolic disorder that involves phenylalanine and tyrosine metabolism with the accumulation of homogentisic acid, a toxic tyrosine byproduct. (Human Disease Ontology, DOID_9270)
Genes: HGD

## Exostoses
An exostosis is a benign growth the projects outward from the bone surface. It is cappped by cartilage, and arises from a bone that develops from cartilage. (Human Phenotype Ontology, HP_0100777)
Genes: EXT1, EXT2

## Anhydramnios
Genes: PRKD2, TMEM67

## Hypomyelination
Genes: DARS1

## Myalgia
A tendency to experience muscle pain. (Human Phenotype Ontology, HP_0003326)
Genes: LAMA2, RYR1, SLC12A3

## Rigidity
Continuous involuntary sustained muscle contraction. When an affected muscle is passively stretched, the degree of resistance remains constant regardless of the rate at which the muscle is stretched. This feature helps to distinguish rigidity from muscle spasticity. (Human Phenotype Ontology, HP_0002063)
Genes: GBA1

## Alpha
Genes: TREH

## Keratoconus
A corneal disease characterized by structural changes within the cornea causing it to thin and change, leading to a protruding conical shape. (Human Disease Ontology, DOID_10126)
Genes: FZD2, NFE2L3, VSX1, ZNF469

## Erythroleukemia
Genes: ERBB3

## Camptosynpolydactyly
Genes: BHLHA9

